# Agarose

Organism: Homo sapiens
Source: DSigDB
Evidence: text mining of abstracts

Genes named with it (133):
- PCNA (proliferating cell nuclear antigen): PMID 20159680, 22301468, 21472248, 23775359, 23775359, 23065892
- EFEMP2 (EGF-like fibulin extracellular matrix protein 2): PMID 20335114, 23113841, 23113841, 22130998, 22038803, 21468674
- HBB (hemoglobin subunit beta): PMID 23023885, 20046522, 20396971, 23038553, 22888059, 23072852
- VWF (von Willebrand factor): PMID 22239246, 20093243, 20575033, 20889192, 19703598, 23340442
- F3 (coagulation factor III, tissue factor): PMID 21108134, 23906468, 23109487, 22312297, 19184547, 20839633
- SPARC (secreted protein acidic and cysteine rich): PMID 21984717, 20699573, 21871923, 24553345, 24498160
- PARP2 (poly(ADP-ribose) polymerase 2): PMID 23213480, 24523761, 20514446, 21870259, 21870259, 20691179
- PRDX2 (peroxiredoxin 2): PMID 23644499, 20603150, 22164854, 23922886, 22090786, 24393168
- OPTN (optineurin): PMID 25053497, 22763041, 21778813, 21529348, 20479083, 20451568
- TAF8 (TATA-box binding protein associated factor 8): PMID 21871929, 24291740, 20492306, 21777627, 22664923, 21565228
- MMRN1 (multimerin 1): PMID 25097913, 21972220, 20149429, 22034455, 20559731, 20580823
- RUNX2 (RUNX family transcription factor 2): PMID 21240498, 20845076, 22443121, 23594990, 23594990
- ATP1B1 (ATPase Na+/K+ transporting subunit beta 1): PMID 20813133, 22218491, 20709174, 20452068, 22670474, 20569198
- CYREN (cell cycle regulator of NHEJ): PMID 22997900, 25020501, 23941818, 24894268, 22781560, 23602728
- MTR (5-methyltetrahydrofolate-homocysteine methyltransferase): PMID 24724742, 23434160, 22916723, 22038803, 23073520, 23387078
- USO1 (USO1 vesicle transport factor): PMID 20512625, 22289623, 23987386, 22289175, 22234267, 24721091
- ACE (angiotensin I converting enzyme): PMID 22375202, 20449805, 21477733, 21939743, 23030744, 20845076
- PR@: PMID 24255571, 20652335, 21176335, 24443431, 20947420
- CYP2C8 (cytochrome P450 family 2 subfamily C member 8): PMID 22126480, 21434664, 21434664, 21434664, 23010222, 23010222
- CDKN2A (cyclin dependent kinase inhibitor 2A): PMID 24578886, 22136600, 24406580, 25076968, 21636552, 24193306
- FGF13 (fibroblast growth factor 13): PMID 22658159, 22658159, 22433083, 22433083, 22834895, 22834895
- EIF4A1 (eukaryotic translation initiation factor 4A1): PMID 23402580, 22395237, 22395237, 22395237, 22395237
- MMP2 (matrix metallopeptidase 2): PMID 22848537, 22848537, 24551446, 21274624, 21274624, 23402815
- CSPG4 (chondroitin sulfate proteoglycan 4): PMID 22920855, 21684248, 22761174, 20665550, 24956513, 23379843
- CASP8 (caspase 8): PMID 23086645, 21984154, 22771838, 23469546, 24741395, 23770152
- CSN2 (casein beta): PMID 21871923, 24517024, 20416878, 20718288, 22393720, 22578515
- KRT10 (keratin 10): PMID 20030352, 20848853, 21757268, 23449821, 20667672, 22248279
- ISYNA1 (inositol-3-phosphate synthase 1): PMID 21344381, 21344381, 23963923, 23806217, 22713176, 20462435
- VCAM1 (vascular cell adhesion molecule 1): PMID 24206165, 21496279, 21496279, 24129228, 24129228, 25045892
- RNASE1 (ribonuclease A family member 1, pancreatic): PMID 21041096, 24522836, 20089254, 22579360, 19913620
- SSB (small RNA binding exonuclease protection factor La): PMID 20173314, 21186218, 20969428, 20950419, 24586014
- MMP9 (matrix metallopeptidase 9): PMID 20214994, 20214994, 24551446, 20479083, 20479083, 23987010
- CASP9 (caspase 9): PMID 23259323, 23008347, 22771838, 24741395, 21845865, 23770152
- MINDY3 (MINDY lysine 48 deubiquitinase 3): PMID 23356427, 21787732, 22145795, 22512727, 22974493, 24289818
- BCL2 (BCL2 apoptosis regulator): PMID 25063289, 20545205, 22860469, 22860469, 20149613, 20187800
- IRF6 (interferon regulatory factor 6): PMID 21627821, 20219199, 20935232, 20819375, 22937580, 20450885
- TP53 (tumor protein p53): PMID 21476192, 22628165, 22901138, 20447023, 23747734, 20955346
- SLC25A20 (solute carrier family 25 member 20): PMID 24368519, 20109557, 20401450, 19903536, 24517002, 23402580
- LDHA (lactate dehydrogenase A): PMID 21567837, 23748010, 23880337, 24817746, 20878655, 21801069
- NDUFA5 (NADH:ubiquinone oxidoreductase subunit A5): PMID 22750339, 23132356, 20490902, 21046342, 23858757, 22053761
- IGFBP1 (insulin like growth factor binding protein 1): PMID 21833681, 22510402, 22510402, 22443121, 20580823, 22016154
- AKR1B1 (aldo-keto reductase family 1 member B): PMID 22055107, 19885741, 23058847, 20198568, 21708267, 22053761
- PLG (plasminogen): PMID 23256386, 24311387, 22852472, 20024920, 20344940, 23220455
- HSD11B1 (hydroxysteroid 11-beta dehydrogenase 1): PMID 20532257, 22886353, 20488173, 24234844, 22891292, 20034506
- TLR4 (toll like receptor 4): PMID 24607162, 20450885, 22665377, 23261827, 20595903, 20595903
- AWAT2 (acyl-CoA wax alcohol acyltransferase 2): PMID 23252687, 23943070, 20308108, 23879345, 21387457
- TRAPPC9 (trafficking protein particle complex subunit 9): PMID 23613257, 20335114, 20554434, 24252735, 22884200, 21584285
- ROS1 (ROS proto-oncogene 1, receptor tyrosine kinase): PMID 20300433, 24815057, 21385597, 24103782, 23542127, 24412706
- GPX1 (glutathione peroxidase 1): PMID 20645760, 23606053, 20807531, 23094659, 21756550, 21496279
- PLAU (plasminogen activator, urokinase): PMID 20026357, 21925787, 22852472, 24235085, 22168155, 21660448
- IL4 (interleukin 4): PMID 19669392, 21442402, 21644211, 21644211, 22937580, 23065892
- POTEF (POTE ankyrin domain family member F): PMID 20469648, 19887063, 23514587, 24616222, 20564214, 22495714
- INS (insulin): PMID 20739058, 24490069, 22326902, 20033654, 24530973, 24745344
- RHO (rhodopsin): PMID 23150369, 22560669, 22943864, 22800423, 23825923, 22171152
- CDH2 (cadherin 2): PMID 20208135, 20876208, 20876208, 21047437, 23250779
- DDR2 (discoidin domain receptor tyrosine kinase 2): PMID 23947670, 24563622, 24563622, 21744336, 24055435, 22589410
- CYP2B6 (cytochrome P450 family 2 subfamily B member 6): PMID 22568496, 20026277, 22433037, 21434664, 20816008
- MSC (musculin): PMID 22318970, 20458627, 22455999, 23197696, 20590295, 20367254
- MTG1 (mitochondrial ribosome associated GTPase 1): PMID 21839207, 22491204, 23402580, 24440608, 20569198
- VIM (vimentin): PMID 20447023, 22943806, 20208135, 22431046, 20664798
- HPX (hemopexin): PMID 20214994, 20348404, 22800423, 24754398, 20073988
- SLC22A3 (solute carrier family 22 member 3): PMID 24025409, 24336974, 23958855, 21748521, 24693477
- LIF (LIF interleukin 6 family cytokine): PMID 21811979, 21811979, 22032240, 24548388, 24548388, 22652662
- KSR1 (kinase suppressor of ras 1): PMID 22705378, 21097416, 21867549, 22851659, 23273203
- EGF (epidermal growth factor): PMID 21946063, 23019364, 23827065, 23249391, 20554524
- CASP3 (caspase 3): PMID 21752645, 25063289, 20401449, 21235815, 24518298, 24594224
- TBX1 (T-box transcription factor 1): PMID 22739242, 23084896, 24194692, 21258737, 23987386, 23562627
- CYLD (CYLD lysine 63 deubiquitinase): PMID 22582868, 20847381, 24426125, 22543815, 20042319, 21807084
- FN1 (fibronectin 1): PMID 23859019, 22848537, 20149429, 20446669, 23608949, 23485472
- TYR (tyrosinase): PMID 22494841, 22055203, 24637221, 25065206, 23115973, 24638208
- IL6 (interleukin 6): PMID 24982360, 24982360, 24219905, 23963923, 23261827, 23065892
- MPO (myeloperoxidase): PMID 20432946, 20334163, 20963240, 23365646, 22115837, 20681636
- PRG4 (proteoglycan 4): PMID 23722645, 23722645, 20367254, 22724360, 22933061, 22933061
- PRSS3 (serine protease 3): PMID 22848752, 22589180, 21720003, 21345391, 21591337, 23422783
- TUBE1 (tubulin epsilon 1): PMID 20100169, 22993214, 19945829, 21715321, 20976533, 24393168
- ATP1A3 (ATPase Na+/K+ transporting subunit alpha 3): PMID 22669672, 22669672, 22624456, 22414432, 22796524
- AURKB (aurora kinase B): PMID 22053959, 21688029, 23416530, 21245599, 20233642, 21176335
- TMPRSS15 (transmembrane serine protease 15): PMID 21194188, 21574063, 20451568, 24197693, 20685202
- GCG (glucagon): PMID 21897098, 21421051, 21421051, 21861059, 21861059
- ALB (albumin): PMID 21554360, 23505927, 23971218, 21217039, 20412548, 20727125
- EREG (epiregulin): PMID 20165787, 23041921, 24194692, 24637276, 20348541, 24592203
- LCN1 (lipocalin 1): PMID 23878970, 22165022, 23274992, 23767364, 22112271, 20947420
- TAS2R62P (taste 2 receptor member 62, pseudogene): PMID 22153744, 23016310, 21176335, 20490902, 21046342, 20826309
- CFB (complement factor B): PMID 22347272, 20633191, 23849805, 24289818, 21104143, 24818487
- HPD (4-hydroxyphenylpyruvate dioxygenase): PMID 22538663, 20083249, 20855246, 22126759, 22333354, 24909284
- BBS9 (Bardet-Biedl syndrome 9): PMID 22251437, 19948221, 20723574, 23997662, 24721314, 23671655
- HSPA4 (heat shock protein family A (Hsp70) member 4): PMID 21913551, 20227738, 23118820, 22960646, 20537126
- ITS: PMID 21649899, 23872449, 23471533, 23541698, 21796984
- TNFRSF10B (TNF receptor superfamily member 10b): PMID 24741395, 21801359, 21801359, 23608376, 21660448, 21660448
- SOX9 (SRY-box transcription factor 9): PMID 22761174, 23826492, 22871265, 22102324, 23725547
- REXO1L1P (REXO1 like 1, pseudogene): PMID 21930213, 21740105, 20490902, 21395221, 22164854, 22670474
- IL10 (interleukin 10): PMID 19760099, 21543297, 21543297, 21584442, 22010076, 22010076
- TXN (thioredoxin): PMID 24133976, 20432946, 21194188, 21368419, 19913620, 20451568
- F9 (coagulation factor IX): PMID 23589167, 20848836, 22327111, 24369620, 24661809, 21340538
- ICAM1 (intercellular adhesion molecule 1): PMID 24919171, 24919171, 22349390, 22349390, 23114149, 21496279
- LTF (lactotransferrin): PMID 23481470, 23805514, 24315357, 24376134, 21292570, 22016715
- GSTT1 (glutathione S-transferase theta 1): PMID 23105984, 20083259, 21038299, 23444745, 24355557, 23206929
- FEZF1 (FEZ family zinc finger 1): PMID 24394958, 23514587, 23178369, 21809823, 22305076, 24892986
- IL1B (interleukin 1 beta): PMID 19669392, 19757173, 22937580, 22102324, 22713176, 22863285
- MMP13 (matrix metallopeptidase 13): PMID 23410025, 23658803, 22102324, 20462435, 20462435, 20073988
- GSTK1 (glutathione S-transferase kappa 1): PMID 22100830, 22126759, 24463762, 23105984, 22766417, 20423832
- ATP8A2 (ATPase phospholipid transporting 8A2): PMID 21741945, 23080173, 21688029, 23905654, 23416530, 21484859
- PHETA1 (PH domain containing endocytic trafficking adaptor 1): PMID 23090684, 22372708, 22580141, 21909675, 21382701, 24368519
- SOD1 (superoxide dismutase 1): PMID 20864472, 24664479, 22750339, 20473755, 23178369, 22623421
- AFP (alpha fetoprotein): PMID 24410890, 24044220, 24044220, 22284455, 20348404
- CYCS (cytochrome c, somatic): PMID 22481109, 21867609, 20401449, 24522836, 20221944, 23259323
- EGFR (epidermal growth factor receptor): PMID 20462956, 22007484, 20957167, 21436353, 19591231, 23621189
- ABCA1 (ATP binding cassette subfamily A member 1): PMID 22249854, 22615857, 21029675, 21418450, 23709562, 23709562
- CD4 (CD4 molecule): PMID 22379819, 20592336, 23559597, 20806494, 23969156
- TSC1 (TSC complex subunit 1): PMID 22136600, 21364322, 24406580, 23258531, 22618232, 21598212
- PPARG (peroxisome proliferator activated receptor gamma): PMID 20966350, 21436353, 19647263, 20955346, 23397760, 22750397
- LYZ (lysozyme): PMID 21441050, 22236562, 21169683, 22818772, 22226554, 21438009
- CX3CR1 (C-X3-C motif chemokine receptor 1): PMID 22686020, 23892544, 22916723, 22916723, 23902250
- SLC7A1 (solute carrier family 7 member 1): PMID 24426153, 21502741, 20807531, 21499221, 20872184, 20953391
- MTHFR (methylenetetrahydrofolate reductase): PMID 24310797, 22296369, 24218123, 22594584, 24247802, 20831652
- VEGFA (vascular endothelial growth factor A): PMID 20187800, 21436353, 20555002, 20308108, 19647263, 24551446
- SLC25A16 (solute carrier family 25 member 16): PMID 21465815, 24243199, 21485194, 23720101, 22443494, 22414384
- IGHV3-16 (immunoglobulin heavy variable 3-16 (non-functional)): PMID 23105984, 20083259, 21038299, 23444745, 24355557, 23206929
- F8 (coagulation factor VIII): PMID 20431912, 21287503, 23016297, 23016297, 21925722, 19995544
- DECR1 (2,4-dienoyl-CoA reductase 1): PMID 22167219, 20490902, 21861059, 21046342, 24440608, 21395221
- CSF2 (colony stimulating factor 2): PMID 22303054, 22303054, 22538034, 21303327, 23334834
- ACHE (acetylcholinesterase (Yt blood group)): PMID 21499785, 22414384, 22938607, 23494216, 23603477, 21040495
- MMP3 (matrix metallopeptidase 3): PMID 21287503, 23410025, 23658803, 20462435, 20462435
- MUC5AC (mucin 5AC, oligomeric mucus/gel-forming): PMID 22297031, 23882697, 21602926, 22378108, 22378108, 23249391
- MDFIC (MyoD family inhibitor domain containing): PMID 21038360, 20416878, 22954746, 23775834, 21117672, 20630532
- SERPINB2 (serpin family B member 2): PMID 24955483, 24955483, 21636552, 23594990, 23594990
- CD8A (CD8 subunit alpha): PMID 24273041, 23559597, 23969156, 24558465, 24558465, 24558465
- TNF (tumor necrosis factor): PMID 24836618, 20707650, 23847758, 22907375, 22563990, 23388693
- UBL4A (ubiquitin like 4A): PMID 20346879, 24491445, 24491445, 21930213, 22215003, 22215003
- PGP (phosphoglycolate phosphatase): PMID 23627132, 24610414, 24341688, 20510040, 21382445, 21029675
- CBX8 (chromobox 8): PMID 21842122, 20133123, 21356592, 21887735, 20838625
- CBL (Cbl proto-oncogene): PMID 23633103, 21861709, 23100230, 23100230, 21029675, 23410672
- KIT (KIT proto-oncogene, receptor tyrosine kinase): PMID 21418861, 21418861, 22589410, 20976851, 20976851, 20735390
